TG(20:1(11Z)/24:1(15Z)/24:1(15Z))
Homo sapiens, Harmonizome dataset HMDB Metabolites of Enzymes

Link: http://www.hmdb.ca/metabolites/HMDB50569
Set type: metabolite
Association: protein-metabolite associations by manual literature curation
Measurement: association by literature curation

Genes (34):
- APOA1 (apolipoprotein A1)
- APOA4 (apolipoprotein A4)
- APOA5 (apolipoprotein A5)
- APOB (apolipoprotein B)
- APOC3 (apolipoprotein C3)
- APOE (apolipoprotein E)
- CD36 (CD36 molecule (CD36 blood group))
- CEL (carboxyl ester lipase)
- CES1 (carboxylesterase 1)
- CETP (cholesteryl ester transfer protein)
- CPT1A (carnitine palmitoyltransferase 1A)
- CPT1B (carnitine palmitoyltransferase 1B)
- CPT2 (carnitine palmitoyltransferase 2)
- DGAT1 (diacylglycerol O-acyltransferase 1)
- DGAT2 (diacylglycerol O-acyltransferase 2)
- LIPA (lipase A, lysosomal acid type)
- LIPC (lipase C, hepatic type)
- LIPE (lipase E, hormone sensitive type)
- LIPF (lipase F, gastric type)
- LIPG (lipase G, endothelial type)
- LPL (lipoprotein lipase)
- MGLL (monoglyceride lipase)
- MOGAT1 (monoacylglycerol O-acyltransferase 1)
- MOGAT2 (monoacylglycerol O-acyltransferase 2)
- MOGAT3 (monoacylglycerol O-acyltransferase 3)
- MTTP (microsomal triglyceride transfer protein)
- P4HB (prolyl 4-hydroxylase subunit beta)
- PLB1 (phospholipase B1)
- PNLIP (pancreatic lipase)
- PNLIPRP1 (pancreatic lipase related protein 1)
- PNLIPRP2 (pancreatic lipase related protein 2 (gene/pseudogene))
- PNPLA3 (patatin like domain 3, 1-acylglycerol-3-phosphate O-acyltransferase)
- PNPLA4 (patatin like domain 4, phospholipase and triacylglycerol lipase)
- SLC27A1 (solute carrier family 27 member 1)
